GO term: smooth muscle dense body
Species: Xenopus tropicalis
Database: Gene Ontology annotations
Description: Electron-dense region associated with a smooth muscle contractile fiber.
Identifier: GO:0030486
Parent terms: is a cellular anatomical structure; part of smooth muscle contractile fiber
Aspect: cellular component
Evidence codes: ISS sequence or structural similarity

Genes annotated directly (1):
- actn1 (actinin alpha 1): located in, ISS
